PMC2945950__F1
Homo sapiens, Harmonizome dataset PFOCR Pathway Figure Associations 2023

BCR signaling pathway (Pathway Figure Optical Character Recognition, )

Study: PMC2945950
Link: https://pfocr.wikipathways.org/figures/PMC2945950__F1.html
Set type: pathway

Genes (11):
BCL10 BCR BLNK BOLL BTK CD19 CD22 DAO GRB2 LYN SYK
